odontoblast differentiation (GO:0071895)
Mus musculus, miEAA, GO Annotations indirect mature

microRNAs (23):
mmu-miR-1195, mmu-miR-1199-5p, mmu-miR-139-5p, mmu-miR-146a-5p, mmu-miR-15a-5p, mmu-miR-223-3p, mmu-miR-26b-5p, mmu-miR-298-5p, mmu-miR-301b-3p, mmu-miR-3089-5p, mmu-miR-31-5p, mmu-miR-344d-3p, mmu-miR-344e-3p, mmu-miR-34b-5p, mmu-miR-3572-3p, mmu-miR-410-3p, mmu-miR-425-5p, mmu-miR-449a-5p, mmu-miR-541-5p, mmu-miR-665-3p, mmu-miR-669f-3p, mmu-miR-709, mmu-miR-876-5p
